chromosome 17q11.2 deletion syndrome
Homo sapiens, Rat Genome Database disease ontology annotations

A chromosomal deletion syndrome that has material basis in a contiguous gene deletion on 17q11.2 that includes the NF1 gene.

Identifier: DOID:0060403
Synonyms: 17q11 microdeletion syndrome; chromosome 17q11.2 deletion syndrome, 1.4Mb; macrocephaly, macrosomia, and facial dysmorphism syndrome; macrocephaly, macrosomia, facial dysmorphism syndrome; MMFD; neurofibromatosis type 1 microdeletion syndrome
Parent terms: is a autosomal dominant disease; is a chromosomal deletion syndrome; is a intellectual disability; is a neurofibromatosis; is a learning disability; is a Facies; is a Fetal Macrosomia; is a Macrocephaly; is a Growth Disorders; is a Craniofacial Abnormalities
Evidence codes: EXP inferred from experiment; IAGP association of genotype and phenotype

Genes annotated directly (2):
- RNF135 (ring finger protein 135): EXP from CTD PMID:17632510; IAGP from ClinVar PMID:25741868
- NF1 (neurofibromin 1): IAGP from ClinVar PMID:10678181; IAGP from ClinVar PMID:10712197; IAGP from ClinVar PMID:24033266
